Organism: Homo sapiens
Source: ChEA3 tissue library, lymphatic
Content: genes co-expressed with the factor in samples of this tissue

Co-expressed genes (300):
RP11-274B21.2, ZSWIM8, R3HDM2, EIF4ENIF1, RP11-574K11.31, CAPN3, CCDC200, CCDC180, GFOD3P, MMP24OS, PMM2, AF011889.5, JRK, BAHD1, INCA1, E2F4, MATN1, MLYCD, NEURL4, AC007875.2, KCNQ1, SLC71A3P, ZFP41, AC010547.9, RP11-505K9.4,
PPP1R9B, KIAA1614, SRP54-AS1, CCDC150P1, RP1-283E3.4, RPL23AP87, RP11-141C7.2, CPT2, ZNF154, GPR79P, RP11-763B22.3, CROCCP2, PDPK2P, RP11-382B18.5, SPNS1, PDPK1, BRD3OS, ZBTB45, RP11-574E24.3, RP11-43F13.1, LINC01347, AC009120.3, CATSPERZ, C11orf97, FDPSP7,
RP11-392E22.5, HCG22, RP11-402G3.3, RP11-402G3.5, RP11-343C2.7, GTF2IP12, SDHAP1, PCBP2, ANKRD20A5P, CTD-2666L21.1, AC004381.8, C16orf82, POLDIP2, FAM86B3P, ALX3, AC005154.7, STRIP1, RP11-106M3.2, XX-FW81066F1.2, PFN1P3, HCG27, CD99P1, CST13P, ZNF710, NPPA,
ZFP90, RP11-128B16.5, CXorf51B, TRGV1, PDPR, RP11-50E11.2, ANKRD18CP, RPS21P4, OR5BK1P, AC005779.2, RP5-937E21.8, HSFY2, AC016582.2, RP11-108M9.5, TUBA3C, RP13-33H18.1, RP11-123K3.4, H2BC1, TPTE, PDZK1P1, PFN1P6, POLR1HASP, TRPC5OS, RP11-84A14.6, DEFB109D,
VPS11, TSSK1B, HLA-L, PPP1R2P1, GLUD1P2, MRPL35P3, GS1-259H13.13, PARGP1, DEFB109B, SULT1A2, RP11-23J9.6, RPL23AP34, RNY4P13, ZNF705EP, INHCAP, TRGV2, SMURF1, ABHD16A, RP11-384K6.6, RP11-795F19.5, CCDC196, AGAP5, BRI3BP, NBPF1, CROCCP3,
PPP1R2B, RP11-6L6.2, GAPDHS, RP3-511B24.5, ACYP2, TMEM191C, AC096579.13, FIGNL2, CEP164P1, RBBP4P2, XXBAC-BPG32J3.20, POM121L9P, AC213203.1, TBC1D14, RP11-6B6.3, PFN1P4, RP11-949J7.8, FOXK2, LRRC8B, NUPR2, TAF1, RNASE11, ALKBH6, ALG1L2, RP1-172N19.1,
ZNF785, LRRC37BP1, RP3-465N24.5, CTD-2313N18.7, PKD1L3, GNRHR, FER1L5, RP11-249L12.1, FAM238A, LASP1NB, SMIM2, BMS1P4, CTD-2547E10.6, ZBTB45P1, ERVK3-1, RFX4, RP11-262H14.11, RAB3A, CTB-161M19.2, RP11-303G3.6, RP1-302G2.5, CCDC192, TEX21P, RP11-690I21.3, RP11-291L22.9,
GPS2, RP11-407P15.1, SMURF2P1, KRTAP5-2, TRIM26BP, ZNF518A, RP11-458D21.5, CSPG4P5, RP11-495P10.10, PGBD4P3, RP11-111F5.5, ACSM5, CFAP99, CSPG4P10, ADAM7, RP11-369J21.13, DEXI, TAS2R1, LINC00674, FAM236A, RP11-504P24.3, CCDC197, RP11-322N21.2, CT83, SUGT1P1,
RP11-55J15.2, ATE1OSP, AC000095.12, AC093642.5, DET1, SULT1A3, ENPP7P1, RP11-1223D19.1, PRM2, PSPC1P1, RP11-756A22.7, SLC68A1, ZNF550, RP4-614O4.11, KCNJ13, RP11-295P9.13, LRRC7, DNAAF4, RP11-403I13.9, AGAP10P, RP11-885B4.2, TDH, GPR162, DCP1A, FUT4,
GS1-600G8.4, TMEM102, TMED6, CSPG4P11, RP11-23J9.7, DNAJB13, GCSHP3, BMS1P3, WASHC2EP, RP11-403I13.4, CDIPTOSP, OR7E47P, NKX6-2, ZNF316, NR2E3, RAB28P5, ESRRAP2, SSUH2, CCDC179, PINK1, ADRB3, AC007272.3, NKAPP1, TMEM191A, AC010980.2,
RASA4DP, RP11-236F9.2, HMGB3P20, RP11-419C5.2, RP11-73B2.6, AGAP4, MIPEPP3, MRPS31P5, FAM90A2P, ARMH4, TMC3, BCLAF3, FAM91A3P, BMS1P7, RP11-550I24.3, AC008132.13, RP11-69H7.2, WDTC1, GFER, SLC30A5, MC1R, NBPF5P, RP13-726E6.2, SCAMP1, PRB3,
SEPTIN14P19, LA16C-306E5.2, CICP16, TUBA3E, HAPSTR1, TRIM17, DCAF8L2, CSNK1G1, ZFTA, PPP1R2, AC068279.3, RP11-894J14.5, LIMD1, ADAM20P1, THTPA, RP11-104G3.2, PFN1P8, PDXDC1, RIOX1, WEE2, RPL23AP1, SEC22B, RP11-177B4.1, SUGT1P3, WASHC2FP

Transcription factor: MNT (MAX network transcriptional repressor)
